# canonical NF-kappaB signal transduction

Organism: Candida dubliniensis CD36
Source: Gene Ontology annotations
Aspect: biological process
Evidence codes: IEA electronic annotation

An intracellular signaling cassette characterized by the I-kappaB-kinase (IKK)-dependent activation of NF-kappaB, also known as the canonical NF-kappaB signaling cascade. The cascade begins with activation of a trimeric IKK complex (consisting of catalytic kinase subunits IKKalpha and/or IKKbeta, and the regulatory scaffold protein NEMO) and ends with the regulation of transcription of target genes by NF-kappaB. In a resting state, NF-kappaB dimers are bound to I-kappaB proteins, sequestering NF-kappaB in the cytoplasm. Phosphorylation of I-kappaB targets I-kappaB for ubiquitination and proteasomal degradation, thus releasing the NF-kappaB dimers, which can translocate to the nucleus to bind DNA and regulate transcription. The canonical NF-kappaB pathway is mainly stimulated by proinflammatory cytokines such as IL-1beta, tumor necrosis factor (TNF)-alpha, antigen ligands, and toll-like receptors (TLRs).

Genes annotated directly (1):
- CD36_33530 (uncharacterized protein): acts upstream of or within, IEA

Identifier: GO:0007249
Synonyms: canonical NF-kappaB signaling cascade; I-kappaB kinase/NF-kappaB cascade; I-kappaB kinase/NF-kappaB signal transduction; I-kappaB kinase/NF-kappaB signaling
Parent terms: is a intracellular signaling cassette
